RNA-binding protein and cell line: CSTF2T HepG2
Species: Homo sapiens
Database: ENCODE eCLIP, as collected in the RBP Gene Set Collection v1.0
Content: genes whose RNA carries reproducible eCLIP peaks of the protein in the named cell line

Bound RNAs (2017):
UPF2, CORO1C, UBP1, AMPD2, DNMT3A, SMOX, CDC42EP1, FAR2P1, ELOVL6, IL4R, DCAF5, TRIM8, RNPEPL1, RHBDF2, ZNF710, RCC1, CDKN1A, MNX1, RUSC1-AS1, TOX3, SH3BP2, PNRC1, PGAM5, USP11, ITIH2,
WDR20, CHD1, CXXC5, KLHL24, TBCEL-TECTA, ZDHHC14, TAF4, HNRNPF, LNC-LBCS, SLC7A6, OSBPL2, ZFHX2, FBXL19, SPTBN1, PFN1, ZFAND3, SHC2, GLTC1, DPY30, RHPN2, RAP1B, RBM12, IL4I1, JMJD4, ARFRP1,
ESCO1, CLPTM1L, DCUN1D4, INO80D, PGS1, PWWP2B, FAM229A, ZNF503-AS2, RORA, CADM4, SGMS1, SPRED2, INPP5D, SCARB1, MBP, MCU, AGAP1, STRBP, ADRM1, NPAS2, TAF5L, DOHH, FAM193A, DCUN1D2, PTCHD4,
TTC6, ILF3, NIPSNAP1, GPR35, GRTP1, BEND3, ARFGEF2, BCOR, CRTC1, GOLGA3, RHOT2, SGF29, CLIC4, PRNP, MKNK2, HS3ST3B1, SSTR5-AS1, KIAA0930, CSRNP1, ASGR1, SNTB1, NELFB, TMEM18, TRAPPC9, ELAVL1,
RNASET2, MYO7A, FDXR, ETV5, SINHCAF, C20orf204, RER1, HSPG2, UBALD1, HS1BP3, PHPT1, NDUFA13, TBL1X, CSNK1G3, MIR1915HG, SARM1, MADD, NEDD8-MDP1, QTGAL, XXYLT1, FEM1C, DDX3X, DAZAP1, CLEC16A, NRIP1,
KRT8, ARHGEF2, SMAD3-DT, CHD7, CD99, AKT1, ATXN7L1, FGFRL1, CDIP1, ASGR2, ARHGEF16, AGAP3, TAOK3, CALM3, GRIN2C, MRPS34, KAZALD1, THOP1, ZZZ3, CLASP1, SLC25A29, UBE2D3, INSIG2, INPP5A, CDC42EP4,
CRTC2, SNHG3, MACROD1, C8orf82, MIR638, MCM7, SLC25A10, MIR4635, WSB2, SNHG7, IL17RE, NOTUM, HNF4A, TNFRSF19, DPH7, CAMSAP3, ZNF827, THOC7, TMEM91, FAM117A, FNBP1, GALNS, PLXND1, PRKACA, XYLT2,
PLXNA3, RNPS1, SIRT5, TPCN2, PNKP, RUVBL1, ADCY6, BCR, HNRNPH3, SVIL-AS1, HABP4, TSPAN4, PLCXD1, ECH1, RPSAP52, IRF2, LARP4, SYNCRIP, GNB1L, FBXO2, SEMA7A, NFATC3, ZMYND8, TMBIM1, PTMA,
BRWD1-AS1, ARID1A, KCTD5, YWHAE, TEX29, DDX6, INPP5B, ACAP3, BTBD2, SLC11A2, TMEM164, ELOVL5, WDR4, CC2D1A, DGKG, SPESP1, NUP62, RRBP1, NXN, TBC1D16, SRSF1, ANP32B, C1QTNF1-AS1, LRP5, SLC43A1,
LMNB2, ZSWIM9, ACAA1, PAK2, ARID1B, RTKN, INPP5E, MAGI2, PITPNA, ADGRL2, E2F5, TMEM37, ELL, MYDGF, POFUT2, DLG4, ENDOV, NR1D2, ALOX12P2, U2AF2, HK2, DUSP14, NDUFAF6, TCF3, MTG1,
CHD9, KLHL17, SLX9, TCF7L2, WWP1, PCGF2, ZFX, CAPN15, PCMTD1, IGF1R, IFT140, MEGF6, SPRY1, L3MBTL1, CNBP, MIR1915, MRPL14, DTNA, HLF, SLC67A1, PCYT2, CPLX2, CACNA1H, BICRAL, RAB20,
ERBB2, SPATS2, SETD1A, STXBP2, P2RY11, FTX, NIBAN2, DHX8, LRCH4, ZBTB2, HS3ST5, IRS3P, ARHGEF1, TGIF1, KLF3-AS1, EP400, PALM, PRMT2IP, RANBP1, PAN3-AS1, LINC00482, PPP1R37, TSC2, ZNF581, B4GALNT4,
PPFIA1, DCDC2, ZNF514, PRMT2, MIR22HG, STAU2, FCGRT, ADGRL1-AS1, TCF25, PCF11, LCOR, LINC01169, STIP1, HNRNPUL2, SNX8, DPM2, DNAJB6, INO80B-WBP1, NAB1, PMM2, EMP2, CDK2AP1, ST3GAL4, RIC8A, PTPRF,
SIX5, FSCN1, POU2F1, LMNA, BAIAP2, ZIM2, SFXN5, MAP2K3, HIPK3, SDC1, ZNF580, UBE2V1, CAHM, MIR4435-2HG, TNFRSF1A, NAXD, ZBTB7A, AKAP1, GPRASP1, NFATC2, NACC1, DIS3L2, PTPRG, CAMTA1, PKD1P6-NPIPP1,
PKN3, SPSB1, DENND4A, MHENCR, TGFBRAP1, TMEM101, NLGN2, TJP1, METAP1, ERRFI1-DT, STRN4, TOLLIP, FAM171A1, LTB4R2, TXNDC5, UCKL1, MTMR3, TBC1D22A, PDLIM2, HOXA3, SRCAP, PPP1CC, ECE1, COMMD10, MAP3K1,
GATA4, MIRLET7A1HG, TBCEL, CSNK2A1, KDM2B, YWHAZ, GAK, GNAZ, SARDH, YAP1, TFEB, CPSF7, PFKL, JDP2, AKAP17A, PRELID3A, GOLGA8B, TFG, EZH2, MYO1C, BCL6, UBASH3B, CDK16, INPPL1, NPDC1,
FBH1, BCAN-AS2, SPPL3, COX19, MATR3, TRIOBP, SMAD2, ZNRD2, MAEA, MZF1-AS1, VLDLR, ZBTB46, FGFR3, ACSF2, TGFB1, NKD1, PTP4A1, MYRF, PLEKHF2, ZFPM1, SACK1H, ARL6IP4, SH3BP4, NCOA5, LARP1,
CHST15, DDAH2, ABCA5, TTYH3, WWC2, GPR107, SPHK2, ST3GAL1, SLC27A4, PRRT3-AS1, PSME4, RAB11FIP4, ATG4B, HBP1, SPHK1, TUBGCP6, MAGI1, SEMA6B, RASL10B, SLC25A28, RAB40C, MLXIPL, EOLA2-DT, KHDRBS1, AGFG2,
RAB4B-EGLN2, PPAN, CHFR, APMAP, PCM1, SRSF6, REV1, MYO5B, D2HGDH, HIVEP2, ABTB2, STK40, NDUFA11, NPHP4, COL18A1, TARBP1, LZTS2, CLTCL1, SLC7A1, STAT3, STC2, CUX1, FAM89B, EGR1, NTHL1,
SPON2, VPS26C, UBE2J2, PDE6D, PTBP2, MIR3677HG, WDR43, FKBP8, LIMK2, SETD1B, FGL1, ADARB1, CTNS-AS1, JPT2, MLLT1, DYRK1B, METTL22, MEF2A, PRAG1, STAU1, SH2B2, ZBTB1, ISY1-RAB43, PABPN1, AMD1,
KAT6B, IGF2BP3, NFE2L1, GNAQ, BBC3, PRKCA, THRB, ACTR3, MGST2, HERC4, ARHGAP18, PLEKHA7, LINC00963, ABHD12, ITPR3, KCTD9, RPS15A, TRAF4, LONP1, MIR17HG, SELENOO, C1QTNF12, CAPRIN2, UPF1, EPN1,
PPP1R12C, KPNA4, PDE9A, HDGFL2, PIP4K2A, ZNF146, PELP1, CTIF, INAFM1, CNOT6L, DAGLA, HNRNPK, SNRPN, RASA2, TBC1D2B, SCAMP4, DENND5A, PTP4A2, FLOT2, MAPRE1, ITGB1, POLR2E, CLMN, EIF4A1, KAZN,
PAQR8, HNRNPUL1, RNF2, TMEM38A, ETS2, DOCK4, CDK6, TMEM59L, GPS1, ATP13A3, AGO2, FAM168A, TGIF2-RAB5IF, CDK19, SIRT3, PUM2, PTPRU, GPT, BCAR1, KDM5B, RNF32-DT, SBF1, KMT5B, JAG1, ARHGAP12,
KIFC2, PABIR2, FBXO11, CASP9, SLC9A3-AS1, WBP1, GUSBP1, PEMT, LPP, KCMF1, CYTH1, TMEM120A, KIAA1671, IQSEC1, SPATC1L, EXOC3L4, RNF123, C1orf159, KCTD15, R3HDM4, KIAA0232, SMOC1, VASN, JADE1, PAK4,
LRRC59, UBB, ATXN2, NFIL3, CDC34, SEC16A, MIR3176, MCL1, SPIRE2, ZDHHC8, MCRIP2, SNORC, WTAP, GRK5, AOPEP, PEPD, ST3GAL6, IRF3, RAP1A, PXDC1, DMTN, CERS2, UNKL, TTC34, MAVS,
XPO1, NRSN2-AS1, PKM, STARD10, MYO5C, MAFF, NCOR2, ULK1, TRAPPC5, TBC1D14, EEIG1, SAP130, BRD2, MROH1, GNA11, SATB2, HNRNPA1, NAP1L4, ATAD3B, TXLNG, NPIPP1, KIDINS220, RARA, DSG2, SLC39A4,
LSP1P4, SLC27A5, VWA1, CSNK1E, SEC24B, HCFC1, FOXA2, AKT1S1, ETHE1, FOSL1, DLEU2, MLXIP, LINC00511, TRIM52-AS1, PTMS, SACK1E, RPS11, CNNM2, GAB2, SP5, METRN, STMN3, ATF1, MIER3, RHOBTB1,
BOP1, SPEN, TEX22, SDC2, TSNARE1, TEPSIN, MXI1, EWSR1, RAB43, ESRRA, NT5C1B-RDH14, GPAM, ITCH, CAPRIN1, PRRT2, SSBP3, GPX4, PHF10, NEAT1, LRPAP1, BRD9, MEF2D, MARK4, INTS11, CCNG2,
SSU72, CPN2, LRRC75B, JUN, PTTG1IP, PTPRS, MTCL2, PRDM16, MTSS2, CNOT2, MOB2, HDGF, PPP2R2D, DLC1, CSNK1D, SLC4A2, KLF15, GPSM1, WNK2, CLN6, GRAMD1A, CFLAR, HOOK3, LINC02937, ARHGDIA,
NR5A1, PDPK2P, PTOV1-AS1, RNF214, SPART, CTNS, AGPAT3, HEXD, MYH10, FLNB, CSNK1G2, PEG3, ACVR2B, FBXL3, DTX2P1-UPK3BP1-PMS2P11, KANSL1, SLC4A7, PTBP1, DLGAP4, TBC1D4, CDK4, TRNP1, CCM2, MICA, NFIC,
LINC01089, AHDC1, MTHFD1L, CSRNP2, ZNF316, SKIL, IFNGR2, ACSL3, TRIM65, NPR2, ZNF644, ZBTB18, SLC2A9, NDST1, LINC01118, AFDN-DT, ATXN2L, PEAK1, NGEF, ARF1, MGAT4B, ENPP1, PPARA, PCSK6, GTF2IRD1,
TFPT, LASP1, PTPRN2, HDAC4, DIDO1, UBAP1, BRD1, NECAB3, PIDD1, DDX5, PIP4K2B, CCND1, TECR, FAAP20, RPL38, MAFK, CCDC183, ENTPD2, TNS3, GNG7, USP49, RIN2, CCDC17, AHCTF1, RELT,
YY1AP1, LINC01342, SMYD3, TRAF7, ATP1A1, TNFRSF10B, TOR4A, MTA1, WDR97, PRDM10, FUOM, RANBP3, BRI3, PCGF3, EPS15L1, RABL6, HS6ST1, CLIP2, RAPGEFL1, EPS8L3, HSALR1, CRAMP1, RPL36, CDK17, ITM2C,
STX16-NPEPL1, PARD6G-AS1, ADAMTS7P5, ING1, ABR, MCEE, GJC2, ALDH4A1, LMTK1, RBM19, AP2A2, BCL9L, SNAI3-AS1, PLCB1, SPECC1L-ADORA2A, TECPR1, AP3D1, EPAS1, ZNF117, BAHD1, PGAP6, ACSL4, SACK1G, WFS1, BANP,
G3BP2, BNIP3L, PDE4A, HEXIM1, GNAS, KTN1, MLLT6, SECTM1, SCNN1D, BCL2L11, NELFA, LAMTOR4, SIK2, WDR27, SOX9, EXOC2, CTNNB1, ZNF706, BAIAP2L1, ENTR1, PKD1P1, PPIA, F7, KLHL26, TEN1,
TRPC4AP, TMEM161A, BCAM, MYO1B, ATN1, PPP2R1B, TMEM129, ZNF236-DT, MIR612, INF2, PURA, SLCO4A1-AS1, HNRNPDL, TLK1, NSMCE1, MYH9, TRIO, FOXO1, JMJD1C, B3GNT2, TUBGCP3, SGSM2, SRPK2, HUWE1, KLHL21,
ADAMTSL4-AS2, CLSTN3, KDELR1, MATCAP1, ARHGEF17, N4BP2L1, TEN1-CDK3, NF1, ASPH, SERF2, PLXNB2, ACVR2B-AS1, SLC75A1, NPIPA1, THUMPD3-AS1, LRRC41, LMBR1, MIR4713HG, NFIX, CUL4A, AIFM3, EHBP1, ZNF133, RASSF4, RSF1,
TTLL3, RBP4, MIR4479, NPEPL1, PLA2G2A, ABHD17A, CHST13, ZC3H3, STK24, ZC3H7B, TMEM184B, SH3GL1, MSH6, GNB2, SUMO1, PHRF1, MGAT1, SUZ12P1, CRLF1, SLC35E2B, CDON, PDS5A, MACROH2A2, FLNA, ORAI3,
NUP153, ZBTB7B, KLF3, POR, NUCB1, LRCH1, RAPH1, GUK1, ZCCHC7, PTP4A3, SHANK2, KLF10, DENND5B, CSNK1G1, LYPLA2, HNRNPA3, ZFYVE21, LMO7, TMEM45B, TRIP12, NAT14, CLUH, DAPK1, SERTAD2, TMEM258,
TNXB, NUMB, RABEP1, TBC1D24, CDYL, TUBB3, BSG, NCOA2, ANKRD20A5P, TASOR2, ZNF516, CMTM3, UBE2E1, RAB7A, TNS2-AS1, SMG1P3, TSPAN14, BZW1, FARP1, XPO7, SLC38A10, ARHGAP5, KIFC3, ONECUT1, GMDS,
SIK3, ATXN1-AS1, VEZF1, OPLAH, SLC38A2, YJEFN3, ITGB5, SRRM2, UBE2K, TSLIG3B, PPM1A, SEPTIN11, KRTCAP3, CDC14B, ARL6IP6, CDK3, VAV2, SHANK3, R3HDM2, ANP32A, ZNF219, PTDSS2, MOSMO, KLC1, SUN1,
TNFRSF10D, PICK1, USP32, GRB10, DEF8, FUBP3, EHMT2, RPTOR, EPHA2, TEAD3, BCL2L1, DNM2, NHERF1, ANKRD17, RBX1, SLC17A9, CERS4, LDLRAD4, GAPVD1, PKD1P3, MYADM, DRC8, UBTF, AOC2, MLLT10,
KIAA0753, HMGA1, NR2C2, PLEKHJ1, PPP6R2, NUDT14, KCNJ14, IPO13, PVALEF, C2, PHF19, TNKS, CDK18, KDM6B, PSMG4, HELZ, CANX, DUXAP9, SH3PXD2A, INTS6, QSER1, ROCK2, SLC2A4RG, NFE2L2, ASPNAT,
TRAF3IP2-AS1, SMAD7, PIP5K1C, DM1-AS, DGAT1, ABL2, LARP4B, SDCCAG8, DNAJC5, OAF, SERPINB6, C2orf72, ZNF362, ATP2B1, DBN1, ZMYM3, TRIM41, ASH1L, SLC12A7, MELTF, LRRC8D, ZNF251, RBMS1, IGF2, IL11RA,
CASP3, STAG1, ACLY, TVP23C-CDRT4, AMDHD2, SREBF1, PKP3, UGT2B7, CTDSP2, FADS2, MAD1L1, MAP4, SUB1, IRGQ, SMTN, CANT1, IVNS1ABP, ANPEP, ZNF629, SRC, PRKCD, ATXN10, TEAD4, ZEB1, SCRIB,
FAM53B, FOXN3, DHX15, C19orf25, TMEM259, NPTN, INS-IGF2, ARIH1, UBTD2, USP7, COMT, FAM20C, PKD1P6, NECAB2, SIN3A, GRAMD4, CALM2, AHRR, KDM4B, SLC29A4, E2F3, SESN2, TXN, SLC38A1, ZNF703,
LARP1B, ZDHHC11, MAP4K4, C1QTNF6, SIRT7, CTDNEP1, DYNC2I1, DCTN1, CALM1, EFNA1, ARHGAP35, EHMT1, SLC66A1, DEDD, TAFA5, EXD3, C2CD2, ECPAS, PRKAA2, PLA2G4B, AKAP13, NFYC, LSP1P5, DBNDD1, COPS9,
UICLM, NINJ1, NSD2, RHOF, NAPA, HIC2, DTX2, CBX1, ASPSCR1, APLP2, SLCO4A1, TEX2, ARPC4-TTLL3, VDAC1, WDR5, ZNRF3, MMP25-AS1, PLEKHA1, SMARCD1, KRTAP5-AS1, NPIPA6, DIP2C, GNG4, GPC1, DRC4,
CREB1, FOXA3, ZNF638, ZYX, ANKRD11, TJP2, FAM219A, EEFSEC, ZFP36L1, SLC1A5, FOXK1, COL27A1, RAB11FIP3, ITPK1, MC1R, ACSS1, MFSD12, CHD1-DT, YY1-DT, FZR1, NT5DC2, KALRN, AP5Z1, DUSP9, PPP2CB,
ACTN4, AGRN, WWOX, OPRL1, ZNF768, TMUB1, MGAT4A, CEP170B, STAT5B, CABLES2, FTCD, ADD3, NACC2, TMEM184A, PAN3, NME4, B2M, GAL3ST2, DOCK1, TMEM9, QSOX2, SPIN1, VAMP2, FRK, EEF1D,
PPAN-P2RY11, PCGF5, UROC1, TM7SF2, ZFP41, ERI2, CLSTN1, SDF4, OGFRP1, PTPA, HYPK, AFF1, NAP1L1, ST3GAL2, PPP3CA, CLK2, PTPN12, ATP6V0C, PIM3, GREB1, MGMT, TBCD, ZNF337, CBFA2T2, RGS12,
SLC39A10, ETV4, GCNA, TGIF2, RPS9, SYNJ2, RBM38, C3, HSPA12A, GGT1, LYRM1, CPNE1, FKBP2, GATA2-AS1, FYTTD1, POLR3H, CCDC61, ADAT3, RTL10, PDPK1, PITPNM1, NBR2, ASMER1, DGKQ, ARVCF,
HNMT, HIGD1A, PRRC2B, PANK2, SLC26A1, PACS2, CCDC57, RNF213, SDHA, SH3YL1, ZNF787, TTC3, CRYBB2P1, RREB1, CFD, DENND4B, RBM14-RBM4, MNMIP1, ITPA, NCOA6, MIPOL1, HNRNPUL2-BSCL2, TBL1XR1, GATD1-DT, JMJD7-PLA2G4B,
CHLSN, KIF1C, BLOC1S5-TXNDC5, CDC42, TRAP1, PYGB, RDH14, H2AZ1, CHTF8, TRAPPC12, TSKU, TULP4, CBX8, NUDT16L1, RBPMS, MAP2K7, TPM2, DERPC, SLC50A1, ATP9B, KLHL23, CCT6A3P, ZFHX3, LTB4R, NUFIP2,
NEK6, SHB, TNPO2, RRM2, WWP2, ZNF148, ZNF444, BAHCC1, MEMO1, DUSP8, FLOT1, HIVEP1, ARRB2, MIR4664, DAGLB, NPLOC4, HPCAL1, SRCIN1, LINC01134, STK11, DHRSX, ETFB, FOXP4, ZFHX2-AS1, TBKBP1,
CCDC106, GFPT1, MDM2, AXIN2, ABCC1, ARID3A, ST6GALNAC6, MPC1, JADE3, ZBTB20, PLXNB1, BRD4, ADORA2A, TPD52L2, COQ8A, TCF20, LMF1, CERK, PLEC, TSPEAR-AS1, ASB13, MAP3K12, LZTS3, DVL1, MIRLET7IHG,
AJM1, NOL4L, TRMT61A, EIPR1, ZNF503, NDEL1, USP54, TMEM276-ZFTRAF1, CORO7-PAM16, USP22, MAPK13, NCOA3, CHMP6, BID, PNPLA7, ZNF331, RIPOR1, ANKRD52, EGFR, ABCC3, NUTF2, LINC02983, RAB35, ABI2, ANKMY1,
WDTC1, NADK, DLEU1, PPP2R5C, RAB11B, KBTBD2, ZMIZ1, NEU4, MGAT5, ASAP1, ING5, TTC38, FBXW4, PPARG, NUMBL, PANK4, BTBD7, GNB1, LIG4, NUCLEOLIN, ZBED1, PTPN2, SKI, PROC, DPH1,
ASAP2, SMURF2, UBE2G1, COPB1, RAB17, SQSTM1, YWHAH, KIAA1958, MTG2, LUZP1, SF1, OTUB1, UBR5, TMEM121, TDRP, PLLP, HIPK2, GABPA, SOCS6, MIR5189, GET4, ERI3, WBP2, ISG15, SCARF2,
ZNF609, ACTN1, E4F1, PCGF3-AS1, PLXNA1, CTCF-DT, BCL2L2-PABPN1, DEAF1, TET3, GSE1, TCEA2, HDLBP, BRD3, ERRFI1, ADGRG1, GATAD2A, COL9A3, KPNB1-DT, TIPE1, HNRNPU, RALGDS, ZNF783, IGF2BP1, PRMT1, PRKCZ,
GARRE1, CNOT1, MRPS2, TMEM74B, PTGR3, JADE2, TLE5, SEMA4C, UVSSA, EDF1, FAM222B, SH3TC1, DYRK1A, MTUS1, RBCK1, SCAF8, MNT, SUPT5H, SNURF, RABGEF1, PPP2R1A, MIB2, ARAP1, TMEM181, PRR5,
TNRC18, LRIG2, CCDC144NL, SLC66A2, ERGIC1, PDIA5, OAZ1, LGR4, PTPN23, CLCF1, SS18L1, PCBP2, RRN3P2, LBX2, GNPTG, POGZ, PLEKHG5, SERPINF2, PHF23, FOXK2, CLCN7, PDCD6, ACTB, CTDP1, AHNAK,
HAGLR, MMP15, GYG2, PUF60, PEDS1-UBE2V1, CIC, VGLL4, KRT18P4, SLC22A3, CYC1, CAPZB, GLUD1, CARM1, SLC19A1, PVT1, ST3GAL3, PACSIN2, LPCAT1, RNH1, SLC9D1, IGF2R, ZBTB22, TOR1A, FASN, THOC6,
ARRDC1, NHSL3, LINC00106, CTTN, DPP9, MEPCE, TAB2, CCDC97, CEP295NL, ATP11C, PTPRK, CIRBP, FN3K, CARD10, SMAD3, PROX1-AS1, EHBP1L1, GALNT2, CBLC, ZC3H12C, USP10, LCN12, SAMD4A, PAM16, CPT1A,
LINC02323, STARD13, VAC14, SBNO2, SCMH1, GATD1, NHERF2, CABIN1, RAB40B, PDXK, LMO4, ELF2, UBE2W, RXRA, MBD3, ZNF605, ACVR1B, CSNK2A2, CCDC127, KNOP1, LITAF, SGTA, GUSBP18, MGRN1, HOMER3,
HAGH, TNRC6B, ARRDC1-AS1, UBE3A, SPPL2B, MARCHF6, CDHR3, CD276, ARID5B, IGDCC3, PRPSAP1, NOL4L-DT, ADSS1, PIGG, CHID1, KCNIP2, TRAF3, ATP8B2, TPGS1, NR2F6, NCLN, TMEM51, SGPL1, DDX39A, ATXN7L3,
TPM4, PPP4R1, CYBA, GPRC5C, STK32C, TMEM143, AMN, EPS8L2, ANO9, PXN, CLDN15, CDRT4, KLHL14, LRRFIP1, SLC27A1, POLR2H, CBX4, MAP2K2, ST20-MTHFS, SLC16A3, DCTD, PHETA1, DLGAP4-AS1, RHBDL1, PTK2,
PNPLA2, CLOCK, FBXO31, CNOT3, FOXP4-AS1, CMIP, NPM1, ASS1, FAM169A, SERGEF, RSRP1, CUEDC1, SENP3-EIF4A1, SLC22A23, BOK, UCK2, ADISSP, MIR497HG, FAM174C, SLC7A5, LRRC61, LPIN1, LRP1, ZNF598, KMT2E-AS1,
MCRIP1, NCKAP1, PHF2, IER2, CARS1, SCLY, NOXA1, NUP210, ISYNA1, IFITM10, PC, SRP14-DT, DGKZ, BLCAP, HMGB1, ATRX, UBE2F-SCLY, TKT, CTNNA1, CNN2, SEPTIN9, SHMT2, NDRG1, EFHC1, L1CAM,
ANKRD28, PANK1, MAPKAPK2, NDUFA6-DT, EIF4E, RBM5, ZFTRAF1, CPE, UBQLN4, ERV3-1, VOPP1, ARHGEF10L, TCEA3, GPAT4, LRRC3, ZNF160, HOTAIRM1, RPH3AL, ZMYND11, CASTOR3P, CTBP1, PPRC1, MIDN, CYP27A1, SMAD9,
SMCO4, MGA, PIK3CA, ELMO2, WDR1, PDCD6-AHRR, DMPK, SLC29A1, SEMA3F, SH2B1, ACSF3, MAFG, ERICH1, SMG7, LINC01770, TBL3, TRIB3, MECP2, MVB12B, GAPDH, GAN, NUP50, PARD3, KCNC3, EIF6,
TNFAIP3, DLK1, ACOT7, SNN, LRRC14, LONRF1, CRIP2, ATXN1, HPRT1, FBRSL1, CYGB, TPRN, WIPF2, SND1, CYB5R3, GLI4, BDH1, TACC1, TBXAS1, NEDD4L, ITGA9-AS1, DRD4, CTSD, PSAT1, VPS9D1,
MXD4, AKAP8, TIMM13, EPB41L2, MINK1, RAP1GAP, FOXRED1, PIEZO1, RAB1A, SH2B3, ST20, BRF1, CORO7, UBXN6, ARHGAP27P1-BPTFP1-KPNA2P3, MICALL2, DAB2IP, PRKAA1, C11orf24, ADCY9, BICRA, AGFG1, DEDD2, PABPC1L, MRPL21,
AFAP1, SP3, TPTEP2-CSNK1E, RAI1, ZNF217, PCMTD2, NHEJ1, GTPBP3, VEGFA, PPP2R3B, SEMA6A, CARHSP1, DEPP1, PRKAR1B, TFDP1, EPPK1, PI4KA, WDR18, ANXA2, ARPC1B, FAM99B, DENND1A, IER3, HEXIM2-AS1, LRIG1,
RPS6KA2, MBOAT7, TMED10, LMTK2, DTX2P1, CCNY, IKBKG, KLHDC4, TSEN34, LINC-PINT, TCAF1, PKNOX1, BMP4, GRWD1, RHPN1, ZNRF1, SOX13, SLC25A36, ZNF263, NAA60, RNF220, TMEM120B, USF2, LRMDA, ALOXE3P1,
PRR5-ARHGAP8, ATOSA, PCBP4, BIRC6, ATP11A, EGLN2, KDELR2, SART1, LINC00205, EFNA2, NSMF, BCORL1, RERE, JUP, TRABD, ZNF512B, ACSS3, CCDC9, BAZ1A, CSKMT, ORMDL3, FOXO3, OGDH, KLF6, NIPA1,
SLC6A9, DOT1L, PI4KAP1, JARID2, SLC2A14, GRB7, ID1, INO80E, AKT2, BPHL, FAAP100, PIGZ, TMEM63B, SMARCA1, REXO1, TRPV1, LRP5L, TGFBR1, SPATS2L, CCDC85C, CAP2, TNK2, RPS6KA3, DOK6, TRAF2,
PLEKHA6, KLF13, TIMP2, MIR3191, GTPBP6, GDPD5, LMAN2, MIDEAS, FAM20B, DUXAP8, MSI2, CCDC92, KLF16, TFAP4, PEX14, RPS24, SNAP47, NOL3, FOXP1, ANAPC2, ANKRD18A, APP, STX1A, USP3, MADCAM1-AS1,
HAGHL, GRK2, PARP4, TMC6, EIF5A, HM13, SSBP4, DIXDC1, ZCCHC14, ANO7, OGFR-AS1, PROX1, MCF2L, DCUN1D3, FNDC3B, DENND4C, SERINC2, TBX2-AS1, MED16, ZNF775, ERF, CAMK2N1, RHOC, MAMDC4, PRR7-AS1,
RRP1, DHRS3, ZBTB4, NTMT1, RBFOX2, PASK, B3GALT4, PTGER1, ADAP1, ZKSCAN2-DT, CNTNAP1, NDUFA10, RNF126, CTDSP1, MUC20-OT1, SBNO1, ALDH16A1, USP36, WDR6, NINL, STK25, LINC00261, ERVK13-1, PRRG1, SLC2A1,
LRP8, SOCS5, PKD1, MARCKS, TEAD2, PISD, PIAS4, SLC25A25-AS1, BICD2, NBEAP3, RECQL5, USP12, SLC39A14, EIPR1-IT1, VKORC1L1, LAMA5, CFB
